# EIF2AK2 (eukaryotic translation initiation factor 2 alpha kinase 2)

Organism: Homo sapiens
Source: KEA3, PhosD.All library
Content: substrates predicted by PhosD

Predicted substrates (238):
ABL1, ABR, AIM2, AKT3, ANK2, ANKRD2, ANKRD28, ANKRD44, ANKRD52, APC, APTX, ATM, ATR, AURKA, AURKB, BARD1, BCR, BMX, BTK, BUB1, BUB1B, CAND1, CDK1, CDK2, CDK3,
CDK5, CDK7, CDK8, CDK9, CDKN2A, CDKN2C, CEBPZ, CHEK1, CHEK2, CHFR, CHUK, CILK1, CLK3, CLTC, CPNE7, CSE1L, CSNK1A1, CSNK1D, CSNK1E, CSNK2A1, CTNNB1, CUL9, DAB2IP, DAPK1, DAPK3,
DCAF1, DHX9, DICER1, DROSHA, EEF2K, EGFR, EHMT1, EHMT2, EIF1AX, EIF2AK1, EIF2AK2, EIF2AK3, EIF2S1, EIF4G2, EPHA3, ERBB4, FYN, GRK2, GRK5, GSK3A, GSK3B, HECW1, HECW2, HIPK1, HIPK2,
HIPK3, HTT, HUWE1, IBTK, IFI16, IFRD1, IGF1R, IKBKB, IKBKE, ILF3, INSR, IRAK1, ITCH, ITSN1, JAK1, JAK2, JAK3, KMT2C, KPNA2, KPNA4, KPNB1, LATS1, LATS2, LCK, LRRK2,
LYN, MAP3K1, MAP3K14, MAP3K2, MAP3K3, MAP3K5, MAP3K7, MAPK1, MAPK10, MAPK11, MAPK14, MAPK3, MAPK6, MAPK7, MAPK8, MAPK9, MAPKAPK5, MCM2, MCM4, MCM5, MCM7, MDC1, MELK, MKI67, MLKL,
MMS19, MNDA, MRPS28, MRPS5, MTOR, MYBBP1A, NABP2, NBN, NCAPD2, NCAPG, NEK1, NEK9, NFKB1, NFKB2, NFKBIA, NFKBIB, NLK, NOC2L, NOTCH4, NUAK1, PAK1, PAK3, PAK6, PBK, PDGFRB,
PDPK1, PHKG2, PIK3CA, PIK3CB, PKMYT1, PLCB1, PLK1, PLK3, PPP1R13L, PPP2R1A, PPP2R1B, PPP2R5A, PPP2R5B, PPP2R5C, PPP2R5D, PPP2R5E, PRKCA, PRKCB, PRKCD, PRKCI, PRKCQ, PRKCZ, PRKD1, PRKDC, PRKRA,
PSMD10, PTK2, PTK2B, RACGAP1, RAF1, RASGRP3, REL, RELA, RELB, RNF8, ROCK2, RPA1, RPA2, RPA3, RPL8, RPS2, RPS6KA1, RPS6KA3, RPS6KB1, RUNX1, RUNX2, RYK, SMAD1, SMAD2, SMAD3,
SMAD7, SMURF1, SRC, SRPK1, SSBP1, STAG2, STAT1, STAT3, STAT6, STAU1, STAU2, STK11, STK3, STK4, STRBP, SUPT6H, TARBP2, TBK1, TEC, TGFBR2, TNK2, TOLLIP, TP53, TP53BP2, TP53RK,
TP63, TP73, TRRAP, TSC2, TSSK1B, TTK, TYK2, VRK1, VRK2, VRK3, WEE1, XPO1, YBX1
